Organism: Mus musculus
Source: Alliance of Genome Resources curated wild-type expression (part 1 of 2)
Aspect: anatomical structure

Genes expressed here (1191):
- Aadac: (TS22, RNA in situ) PMID:14681479
- Abca7: (TS22, RNA in situ) PMID:14681479
- Abcf2: (TS22, RNA in situ) PMID:14681479
- Abcg1: (TS22, RNA in situ) PMID:14681479
- Abracl: (TS22, RNA in situ) PMID:14681479
- Acaa1a: (TS22, RNA in situ) PMID:14681479
- Acaa2: (TS22, RNA in situ) PMID:14681479
- Acaca: (TS22, RNA in situ) PMID:14681479
- Acad9 (acyl-Coenzyme A dehydrogenase family, member 9): (TS22, RNA in situ) PMID:14681479
- Acadm: (TS22, RNA in situ) PMID:14681479
- Acadsb: (TS22, RNA in situ) PMID:14681479
- Acat2: (TS22, RNA in situ) PMID:14681479
- Acer3: (TS22, RNA in situ) PMID:14681479
- Acly: (TS22, RNA in situ) PMID:14681479
- Aco1 (aconitase 1): (TS22, RNA in situ) PMID:14681479
- Aco2: (TS22, RNA in situ) PMID:14681479
- Acot1: (TS22, RNA in situ) PMID:14681479
- Acot2: (TS22, RNA in situ) PMID:14681479
- Acot3: (TS22, RNA in situ) PMID:14681479
- Acox1 (acyl-Coenzyme A oxidase 1, palmitoyl): (TS22, RNA in situ) PMID:14681479
- Acp1: (TS22, RNA in situ) PMID:14681479
- Acsbg1: (TS22, RNA in situ) PMID:14681479
- Acsl3: (TS22, RNA in situ) PMID:14681479
- Acsl4: (TS22, RNA in situ) PMID:14681479
- Acsl5: (TS22, RNA in situ) PMID:14681479
- Acsm3: (TS22, RNA in situ) PMID:14681479
- Acss1: (TS22, RNA in situ) PMID:14681479
- Actc1: (TS22, RNA in situ) PMID:14681479
- Actr10: (TS22, RNA in situ) PMID:14681479
- Adamts1: (TS22, RNA in situ) PMID:14681479
- Adamts15 (ADAM metallopeptidase with thrombospondin type 1 motif 15): (TS21, RNA in situ) PMID:24220035
- Adamtsl5: (TS24, immunohistochemistry) PMID:23010571
- Adar: (TS22, RNA in situ) PMID:14681479
- Adarb2 (adenosine deaminase, RNA-specific, B2): (TS22, RNA in situ) PMID:14681479
- Adat1: (TS22, RNA in situ) PMID:14681479
- Adcy2: (TS22, RNA in situ) PMID:14681479
- Adcy3: (TS22, RNA in situ) PMID:14681479
- Adcy5 (adenylate cyclase 5): (TS22, RNA in situ) PMID:14681479
- Adcy7: (TS22, RNA in situ) PMID:14681479
- Adcy9: (TS22, RNA in situ) PMID:14681479
- Adh5: (TS22, RNA in situ) PMID:14681479
- Adi1: (TS22, RNA in situ) PMID:14681479
- Adsl: (TS22, RNA in situ) PMID:14681479
- Adss2: (TS22, RNA in situ) PMID:14681479
- Aff4: (TS22, RNA in situ) PMID:14681479
- Agpat3 (1-acylglycerol-3-phosphate O-acyltransferase 3): (TS22, RNA in situ) PMID:14681479
- Agpat5: (TS22, RNA in situ) PMID:14681479
- Ahcy: (TS22, RNA in situ) PMID:14681479
- Ahcyl1 (S-adenosylhomocysteine hydrolase-like 1): (TS22, RNA in situ) PMID:14681479
- Ahr: (TS22, immunohistochemistry) PMID:12068950
- Ak2: (TS22, RNA in situ) PMID:14681479
- Ak3: (TS22, RNA in situ) PMID:14681479
- Ak4 (adenylate kinase 4): (TS22, RNA in situ) PMID:14681479
- Akap8: (TS22, RNA in situ) PMID:14681479
- Akr1b1: (TS22, RNA in situ) PMID:14681479
- Aldh18a1 (aldehyde dehydrogenase 18 family, member A1): (TS22, RNA in situ) PMID:14681479
- Aldh1a3: (TS22, RNA in situ) PMID:14681479
- Aldh4a1: (TS22, RNA in situ) PMID:14681479
- Aldh7a1: (TS22, RNA in situ) PMID:14681479
- Aldoa (aldolase A, fructose-bisphosphate): (TS22, RNA in situ) PMID:14681479
- Aldoc: (TS22, RNA in situ) PMID:14681479
- Alg2 (ALG2 alpha-1,3/1,6-mannosyltransferase): (TS22, RNA in situ) PMID:14681479
- Alg3 (ALG3 alpha-1,3- mannosyltransferase): (TS22, RNA in situ) PMID:14681479
- Alox12e (arachidonate lipoxygenase, epidermal): (TS22, RNA in situ) PMID:14681479
- Alx3: (TS22, RNA in situ) PMID:14681479
- Alx4: (TS22, RNA in situ) PMID:14681479
- Amd1: (TS22, RNA in situ) PMID:14681479
- Amd2: (TS22, RNA in situ) PMID:14681479
- Ank: (TS23, RNA in situ) PMID:12056852
- Ano1 (anoctamin 1, calcium activated chloride channel): (TS22, RNA in situ) PMID:14681479
- Anp32a: (TS22, RNA in situ) PMID:14681479
- Anxa11 (annexin A11): (TS22, RNA in situ) PMID:14681479
- Aoc3: (TS25, immunohistochemistry) PMID:18729210
- Ap2m1: (TS22, RNA in situ) PMID:14681479
- Apba2: (TS22, RNA in situ) PMID:14681479
- Apbb1: (TS22, RNA in situ) PMID:14681479
- Apoe (apolipoprotein E): (TS22, RNA in situ) PMID:14681479
- App: (TS22, RNA in situ) PMID:14681479
- Arf3: (TS22, RNA in situ) PMID:14681479
- Arg1 (arginase, liver): (TS22, RNA in situ) PMID:14681479
- Arg2: (TS22, RNA in situ) PMID:14681479
- Arhgap11a: (TS22, RNA in situ) PMID:14681479
- Arid1a (AT-rich interaction domain 1A): (TS22, RNA in situ) PMID:14681479
- Arid1b: (TS22, RNA in situ) PMID:14681479
- Arnt: (TS27, RNA in situ) PMID:12502753; (TS21, RNA in situ) PMID:12502753; 1 more
- Arnt2: (TS25, RNA in situ) PMID:12502753; (TS21, RNA in situ) PMID:12502753
- Art1: (TS22, RNA in situ) PMID:14681479
- Ascl1: (TS22, RNA in situ) PMID:14681479
- Ascl2: (TS22, RNA in situ) PMID:14681479
- Asl: (TS22, RNA in situ) PMID:14681479
- Ass1: (TS22, RNA in situ) PMID:14681479
- Atf5: (TS22, RNA in situ) PMID:14681479
- Atf6b: (TS22, RNA in situ) PMID:14681479
- Atm: (TS22, RNA in situ) PMID:14681479
- Atoh1: (TS22, knock-in reporter) PMID:19782676; (TS23, knock-in reporter) PMID:19782676; 3 more
- Atp1a1 (ATPase, Na+/K+ transporting, alpha 1 polypeptide): (TS22, RNA in situ) PMID:14681479
- Atp1b3: (TS22, RNA in situ) PMID:14681479
- Atp2b1: (TS22, RNA in situ) PMID:14681479
- Atp2b3: (TS22, RNA in situ) PMID:14681479
- Atp5f1a: (TS22, RNA in situ) PMID:14681479
- Atp5f1b: (TS22, RNA in situ) PMID:14681479
- Atp5f1c: (TS22, RNA in situ) PMID:14681479
- Atp5f1d: (TS22, RNA in situ) PMID:14681479
- Atp5mc3: (TS22, RNA in situ) PMID:14681479
- Atp5pd: (TS22, RNA in situ) PMID:14681479
- Atp5pf: (TS22, RNA in situ) PMID:14681479
- Atp6ap1: (TS22, RNA in situ) PMID:14681479
- Atp6v0c: (TS22, RNA in situ) PMID:14681479
- Atp6v1a: (TS22, RNA in situ) PMID:14681479
- Atp6v1b1: (TS22, RNA in situ) PMID:14681479
- Atp6v1b2: (TS22, RNA in situ) PMID:14681479
- Atp6v1c1: (TS22, RNA in situ) PMID:14681479
- Atp6v1d: (TS22, RNA in situ) PMID:14681479
- Atp6v1e1 (ATPase, H+ transporting, lysosomal V1 subunit E1): (TS22, RNA in situ) PMID:14681479
- Atp6v1g1: (TS22, RNA in situ) PMID:14681479
- Atp6v1h: (TS22, RNA in situ) PMID:14681479
- Aurkb: (TS22, RNA in situ) PMID:14681479
- Auts2: (TS22, RNA in situ) PMID:14681479
- Avp: (TS22, RNA in situ) PMID:17953485; (TS22, RNA in situ) PMID:14681479
- Axin2: (TS20, knock-in reporter) PMID:17123792
- B3gnt8: (TS22, RNA in situ) PMID:14681479
- Bace2: (TS22, RNA in situ) PMID:14681479
- Bach1: (TS22, RNA in situ) PMID:14681479
- Bambi: (TS22, RNA in situ) PMID:14681479
- Bcat2: (TS22, RNA in situ) PMID:14681479
- Bckdhb: (TS22, RNA in situ) PMID:14681479
- Bcl10: (TS23, RNA in situ) PMID:10187770
- Bcl2: (TS22, immunohistochemistry) PMID:8030757
- Bdh1: (TS22, RNA in situ) PMID:14681479
- Bdp1 (B double prime 1, subunit of RNA polymerase III transcription initiation factor IIIB): (TS22, RNA in situ) PMID:14681479
- Bhlhe22: (TS22, RNA in situ) PMID:14681479
- Birc5 (baculoviral IAP repeat-containing 5): (TS22, RNA in situ) PMID:14681479
- Bmi1: (TS22, RNA in situ) PMID:14681479
- Bmp2: (TS20, knock-in reporter) PMID:29198724; (TS24, RNA in situ) PMID:7589793; 1 more
- Bmp4: (TS22, RNA in situ) PMID:14681479; (TS21, knock-in reporter) PMID:12054672; 8 more
- Bmp7: (TS20, RNA in situ) PMID:17693062
- Bmpr1a: (TS22, RNA in situ) PMID:14681479; (TS23, RNA in situ) PMID:7750489
- Bmpr1b: (TS23, RNA in situ) PMID:7750489
- Bnip3l: (TS22, RNA in situ) PMID:14681479
- Brwd1: (TS22, RNA in situ) PMID:14681479
- Btf3: (TS22, RNA in situ) PMID:14681479
- Btf3l4: (TS22, RNA in situ) PMID:14681479
- Btg3: (TS22, RNA in situ) PMID:14681479
- Bub1: (TS22, RNA in situ) PMID:14681479
- Bub1b: (TS22, RNA in situ) PMID:14681479
- C1galt1: (TS22, RNA in situ) PMID:14681479
- Ca10: (TS22, RNA in situ) PMID:14681479
- Ca12: (TS22, RNA in situ) PMID:17626619; (TS22, RNA in situ) PMID:14681479
- Ca15: (TS22, RNA in situ) PMID:14681479
- Cad: (TS22, RNA in situ) PMID:14681479
- Calm1: (TS22, RNA in situ) PMID:14681479
- Calm2: (TS22, RNA in situ) PMID:14681479
- Camk2g: (TS22, RNA in situ) PMID:14681479
- Cars1: (TS22, RNA in situ) PMID:14681479
- Cask: (TS22, RNA in situ) PMID:14681479
- Cbfb: (TS22, RNA in situ) PMID:14681479
- Cblc: (TS22, RNA in situ) PMID:11162497
- Cbx1: (TS22, RNA in situ) PMID:14681479
- Cbx5: (TS22, RNA in situ) PMID:14681479
- Ccnd2: (TS22, RNA in situ) PMID:14681479
- Ccnl2: (TS22, RNA in situ) PMID:14681479
- Cd248: (TS21, knock-in reporter) PMID:21402174
- Cd38: (TS22, RNA in situ) PMID:14681479
- Cdc14a: (TS22, RNA in situ) PMID:14681479
- Cdca5: (TS22, RNA in situ) PMID:14681479
- Cdca7: (TS22, RNA in situ) PMID:14681479
- Cdh1: (TS20, knock-in reporter) PMID:15673570; (TS23, immunohistochemistry) PMID:8821035; 1 more
- Cdh11: (TS22, RNA in situ) PMID:14681479
- Cdh19: (TS22, RNA in situ) PMID:14681479
- Cdh2: (TS22, RNA in situ) PMID:14681479
- Cdh3: (TS22, RNA in situ) PMID:14681479; (TS21, immunohistochemistry) PMID:22115758
- Cdh5: (TS22, RNA in situ) PMID:14681479
- Cdh6: (TS22, RNA in situ) PMID:14681479
- Cdh8: (TS22, RNA in situ) PMID:17953485; (TS22, RNA in situ) PMID:14681479
- Cdk1: (TS22, RNA in situ) PMID:14681479
- Cdk11b: (TS22, RNA in situ) PMID:14681479
- Cdk2 (cyclin dependent kinase 2): (TS22, RNA in situ) PMID:14681479
- Cdk4: (TS22, RNA in situ) PMID:14681479
- Cdk5r1: (TS22, RNA in situ) PMID:14681479
- Cdkn1a: (TS22, RNA in situ) PMID:14681479
- Cdkn1c: (TS22, RNA in situ) PMID:14681479
- Cdkn2c: (TS22, RNA in situ) PMID:14681479
- Cds1: (TS22, RNA in situ) PMID:14681479
- Cebpb: (TS22, RNA in situ) PMID:14681479
- Cemip2: (TS22, RNA in situ) PMID:14681479; (TS22, RNA in situ) PMID:17953485
- Cenpf: (TS22, RNA in situ) PMID:14681479
- Cep43: (TS24, immunohistochemistry) PMID:29982567
- Cerk (ceramide kinase): (TS22, RNA in situ) PMID:14681479
- Ces2g: (TS22, RNA in situ) PMID:14681479
- Cfap410: (TS22, RNA in situ) PMID:14681479
- Chaf1b (chromatin assembly factor 1, subunit B): (TS22, RNA in situ) PMID:14681479
- Chd2: (TS22, RNA in situ) PMID:14681479
- Chdh: (TS22, RNA in situ) PMID:14681479
- Chrd: (TS23, RNA in situ) PMID:10767089; (TS22, RNA in situ) PMID:14681479
- Chrna4: (TS22, RNA in situ) PMID:14681479; (TS22, RNA in situ) PMID:17953485
- Chrnb2: (TS22, RNA in situ) PMID:14681479
- Chst11: (TS22, RNA in situ) PMID:14681479
- Chst15: (TS22, RNA in situ) PMID:14681479
- Chst2: (TS22, RNA in situ) PMID:14681479
- Chtop: (TS24, immunohistochemistry) PMID:19858291
- Cip2a: (TS21, RNA in situ) PMID:20447748
- Cited2: (TS22, RNA in situ) PMID:14681479
- Ckmt1: (TS22, RNA in situ) PMID:14681479
- Cldn8: (TS22, RNA in situ) PMID:14681479
- Clu: (TS22, RNA in situ) PMID:8354695; (TS22, RNA in situ) PMID:14681479; 2 more
- Clybl: (TS22, RNA in situ) PMID:14681479
- Cnih1 (cornichon family AMPA receptor auxiliary protein 1): (TS22, RNA in situ) PMID:14681479
- Cnmd: (TS24, RNA in situ) PMID:10213081
- Cnot1: (TS22, RNA in situ) PMID:14681479
- Cnot6: (TS22, RNA in situ) PMID:14681479
- Cnr1: (TS22, RNA in situ) PMID:14681479
- Cntf: (TS22, RNA in situ) PMID:17953485; (TS22, RNA in situ) PMID:14681479
- Cntn3: (TS22, RNA in situ) PMID:14681479
- Col18a1: (TS22, RNA in situ) PMID:14681479
- Col1a1: (TS26, RNA in situ) PMID:17024418
- Col23a1: (TS20, RNA in situ) PMID:16728390; (TS22, RNA in situ) PMID:16728390
- Col4a1: (TS22, RNA in situ) PMID:14681479
- Col5a1 (collagen, type V, alpha 1): (TS26, RNA in situ) PMID:17024418
- Col6a1 (collagen, type VI, alpha 1): (TS22, RNA in situ) PMID:14681479
- Copg1: (TS22, RNA in situ) PMID:14681479
- Cops2: (TS22, RNA in situ) PMID:14681479
- Cox4i1: (TS22, RNA in situ) PMID:14681479
- Cox4i2: (TS22, RNA in situ) PMID:14681479
- Cox5a: (TS22, RNA in situ) PMID:14681479
- Cox6b1: (TS22, RNA in situ) PMID:14681479
- Cox6c: (TS22, RNA in situ) PMID:14681479
- Cox7a2: (TS22, RNA in situ) PMID:14681479
- Cox7b (cytochrome c oxidase subunit 7B): (TS22, RNA in situ) PMID:14681479
- Cox7c: (TS22, RNA in situ) PMID:14681479
- Coxfa4: (TS22, RNA in situ) PMID:14681479
- Cpd: (TS22, RNA in situ) PMID:14681479
- Cpe (carboxypeptidase E): (TS22, RNA in situ) PMID:14681479
- Cpt1a: (TS22, RNA in situ) PMID:14681479
- Cpt2: (TS22, RNA in situ) PMID:14681479
- Cpxm1: (TS22, RNA in situ) PMID:14681479
- Crabp1: (TS22, RNA in situ) PMID:14681479
- Crat: (TS22, RNA in situ) PMID:14681479
- Crebbp: (TS26, immunohistochemistry) PMID:10610021
- Crls1: (TS22, RNA in situ) PMID:14681479
- Crtc2: (TS22, RNA in situ) PMID:14681479
- Crybg1: (TS23, RNA in situ) PMID:9716656
- Cryzl1: (TS22, RNA in situ) PMID:14681479
- Cs: (TS22, RNA in situ) PMID:17626619; (TS22, RNA in situ) PMID:14681479
- Csgalnact1: (TS22, RNA in situ) PMID:14681479
- Csl: (TS22, RNA in situ) PMID:14681479
- Csnk2a1: (TS22, RNA in situ) PMID:14681479
- Csnk2a2: (TS22, RNA in situ) PMID:14681479
- Csrp1: (TS22, RNA in situ) PMID:14681479
- Cstb: (TS22, RNA in situ) PMID:14681479
- Ctnna1: (TS22, RNA in situ) PMID:14681479; (TS23, immunohistochemistry) PMID:8821035
- Ctnnb1: (TS21, immunohistochemistry) PMID:11834740; (TS22, RNA in situ) PMID:14681479; 1 more
- Ctps1: (TS22, RNA in situ) PMID:14681479
- Ctsa: (TS22, RNA in situ) PMID:14681479
- Cux1: (TS22, RNA in situ) PMID:14681479
- Cxcl12: (TS24, RNA in situ) PMID:23727298
- Cxcl14: (TS24, RNA in situ) PMID:23727298
- Cyc1: (TS22, RNA in situ) PMID:14681479
- Cyp17a1: (TS24, immunohistochemistry) PMID:7588260; (TS26, immunohistochemistry) PMID:7588260
- Cyp26b1: (TS22, RNA in situ) PMID:14681479
- Cyp2j6: (TS22, RNA in situ) PMID:14681479
- Cyp3a11: (TS22, RNA in situ) PMID:14681479
- Cyp4f13: (TS22, RNA in situ) PMID:14681479
- Cyp51: (TS22, RNA in situ) PMID:14681479
- D16Ertd472e: (TS22, RNA in situ) PMID:14681479
- Dab1: (TS22, RNA in situ) PMID:14681479
- Dars1: (TS22, RNA in situ) PMID:14681479
- Dars2: (TS22, RNA in situ) PMID:14681479
- Dazap1: (TS22, RNA in situ) PMID:14681479
- Dbt: (TS22, RNA in situ) PMID:14681479
- Dck: (TS22, RNA in situ) PMID:14681479
- Dclk2: (TS22, RNA in situ) PMID:14681479
- Dct: (TS22, RNA in situ) PMID:14681479
- Dctd: (TS22, RNA in situ) PMID:14681479
- Ddx3x: (TS22, RNA in situ) PMID:14681479
- Ddx5: (TS22, RNA in situ) PMID:14681479
- Dgat2: (TS22, RNA in situ) PMID:14681479
- Dgka: (TS22, RNA in situ) PMID:14681479
- Dgkg (diacylglycerol kinase, gamma): (TS22, RNA in situ) PMID:14681479
- Dgkz (diacylglycerol kinase zeta): (TS22, RNA in situ) PMID:14681479
- Dhcr24: (TS22, RNA in situ) PMID:14681479
- Dhfr: (TS22, RNA in situ) PMID:14681479
- Dicer1: (TS22, RNA in situ) PMID:14681479
- Dipk2a: (TS27, RNA in situ) PMID:18651652
- Dkk1: (TS22, RNA in situ) PMID:14681479
- Dkk4: (TS22, RNA in situ) PMID:14681479
- Dld: (TS22, RNA in situ) PMID:14681479
- Dll1: (TS22, RNA in situ) PMID:14681479
- Dlst: (TS22, RNA in situ) PMID:14681479
- Dlx1: (TS22, RNA in situ) PMID:14681479
- Dlx2: (TS22, RNA in situ) PMID:14681479
- Dlx3: (TS22, RNA in situ) PMID:14681479
- Dlx5: (TS22, RNA in situ) PMID:14681479
- Dlx6: (TS22, RNA in situ) PMID:14681479
- Dmd: (TS23, RNA in situ) PMID:7987307; (TS22, knock-in reporter) PMID:9626497
- Dmrta2: (TS22, RNA in situ) PMID:14681479
- Dnajb9: (TS22, RNA in situ) PMID:14681479
- Dnmt1: (TS22, RNA in situ) PMID:14681479
- Dnmt3l: (TS22, RNA in situ) PMID:14681479
- Dpf2: (TS22, RNA in situ) PMID:14681479
- Dpm1: (TS22, RNA in situ) PMID:14681479
- Dpp6: (TS21, RNA in situ) PMID:20817268
- Dpyd: (TS22, RNA in situ) PMID:14681479
- Dpysl4: (TS22, RNA in situ) PMID:14681479
- Drd1: (TS22, RNA in situ) PMID:14681479
- Drg1: (TS22, RNA in situ) PMID:14681479
- Dsc1: (TS22, RNA in situ) PMID:9404003; (TS24, RNA in situ) PMID:9404003
- Dsc2: (TS22, RNA in situ) PMID:9404003; (TS21, RNA in situ) PMID:9404003
- Dsc3: (TS21, RNA in situ) PMID:9404003; (TS24, RNA in situ) PMID:9404003; 1 more
- Dscam: (TS20, RNA in situ) PMID:11237714; (TS24, RNA in situ) PMID:9426258
- Dsg1a: (TS21, RNA in situ) PMID:9404003; (TS24, RNA in situ) PMID:9404003; 1 more
- Dsg2: (TS21, RNA in situ) PMID:9404003; (TS22, RNA in situ) PMID:9404003; 1 more
- Dsg3: (TS24, RNA in situ) PMID:9404003; (TS22, RNA in situ) PMID:9404003; 1 more
- Dstn: (TS23, RNA in situ) PMID:11809832
- Dusp1: (TS22, RNA in situ) PMID:14681479
- Dusp10 (dual specificity phosphatase 10): (TS22, RNA in situ) PMID:14681479
- Dusp16: (TS22, RNA in situ) PMID:14681479
- Dusp6: (TS20, RNA in situ) PMID:12128234; (TS23, RNA in situ) PMID:12128234; 2 more
- Dusp7: (TS22, RNA in situ) PMID:14681479
- Dusp9: (TS22, RNA in situ) PMID:14681479
- Dyrk1a: (TS23, immunohistochemistry) PMID:9878567
- E2f3: (TS22, RNA in situ) PMID:14681479
- E2f4: (TS26, RNA in situ) PMID:9149906; (TS22, RNA in situ) PMID:14681479
- E4f1: (TS22, RNA in situ) PMID:14681479
- Ebf1: (TS22, RNA in situ) PMID:14681479
- Echdc2: (TS22, RNA in situ) PMID:14681479
- Echs1: (TS22, RNA in situ) PMID:14681479
- Edar: (TS22, RNA in situ) PMID:11023871; (TS22, RNA in situ) PMID:11780064; 1 more
- Edaradd: (TS22, RNA in situ) PMID:11780064
- Ednra: (TS27, knock-in reporter) PMID:25772936; (TS21, knock-in reporter) PMID:25772936
- Efna1: (TS22, RNA in situ) PMID:14681479
- Efna2: (TS22, RNA in situ) PMID:14681479
- Efna3 (ephrin A3): (TS22, RNA in situ) PMID:14681479
- Efna5: (TS22, RNA in situ) PMID:14681479
- Efnb1: (TS22, RNA in situ) PMID:14681479
- Efnb3: (TS22, RNA in situ) PMID:14681479
- Egr1 (early growth response 1): (TS25, RNA in situ) PMID:2351070; (TS22, RNA in situ) PMID:2351070
- Ehmt1: (TS22, RNA in situ) PMID:14681479
- Ehmt2: (TS22, RNA in situ) PMID:14681479
- Elf1 (E74 like ETS transcription factor 1): (TS22, RNA in situ) PMID:14681479
- Elf2: (TS22, RNA in situ) PMID:14681479
- Elf4: (TS22, RNA in situ) PMID:14681479
- Elf5: (TS27, knock-in reporter) PMID:17938949; (TS26, knock-in reporter) PMID:17938949
- Elk1: (TS22, RNA in situ) PMID:14681479
- Elk3: (TS22, RNA in situ) PMID:14681479
- Elovl5: (TS22, RNA in situ) PMID:14681479
- Emg1: (TS21, RNA in situ) PMID:20858271; (TS23, RNA in situ) PMID:20858271
- En1: (TS22, RNA in situ) PMID:14681479
- Enc1: (TS22, RNA in situ) PMID:14681479
- Eno1: (TS22, RNA in situ) PMID:14681479
- Eno2: (TS22, RNA in situ) PMID:14681479
- Enpp2: (TS22, RNA in situ) PMID:14681479
- Entpd3: (TS22, RNA in situ) PMID:14681479
- Entpd6: (TS22, RNA in situ) PMID:14681479
- Ep300: (TS26, immunohistochemistry) PMID:10610021
- Epcam: (TS22, RNA in situ) PMID:14681479
- Epha3 (Eph receptor A3): (TS22, RNA in situ) PMID:14681479
- Epha4: (TS22, RNA in situ) PMID:14681479; (TS23, RNA in situ) PMID:7609620
- Epha7: (TS22, RNA in situ) PMID:14681479; (TS22, RNA in situ) PMID:8541219
- Ephb6: (TS22, RNA in situ) PMID:14681479
- Ephx1: (TS22, RNA in situ) PMID:14681479
- Ephx2: (TS22, RNA in situ) PMID:14681479
- Eps8l3: (TS22, RNA in situ) PMID:14681479
- Erh: (TS22, RNA in situ) PMID:14681479
- Esco2 (establishment of sister chromatid cohesion N-acetyltransferase 2): (TS22, RNA in situ) PMID:14681479
- Espl1: (TS22, RNA in situ) PMID:14681479
- Esr1: (TS22, RNA in situ) PMID:14681479
- Etfdh: (TS22, RNA in situ) PMID:14681479
- Etl4: (TS23, RNA in situ) PMID:26678520
- Ets1: (TS22, RNA in situ) PMID:14681479
- Etv6: (TS22, RNA in situ) PMID:14681479
- Ext1: (TS22, RNA in situ) PMID:14681479
- Extl3: (TS22, RNA in situ) PMID:14681479
- Eya1: (TS20, RNA in situ) PMID:9006082; (TS22, RNA in situ) PMID:9006082
- Eya2: (TS20, RNA in situ) PMID:9006082; (TS22, RNA in situ) PMID:9006082
- Ezr: (TS22, RNA in situ) PMID:14681479
- Fabp5: (TS25, immunohistochemistry) PMID:18805411
- Fam114a2: (TS22, RNA in situ) PMID:14681479
- Fam181b (family with sequence similarity 181, member B): (TS22, RNA in situ) PMID:26407640
- Fancc: (TS23, RNA in situ) PMID:8789444; (TS24, RNA in situ) PMID:8789444; 2 more
- Fars2: (TS22, RNA in situ) PMID:14681479
- Farsa: (TS22, RNA in situ) PMID:14681479
- Fasn: (TS22, RNA in situ) PMID:14681479
- Fdft1: (TS22, RNA in situ) PMID:14681479
- Fdps: (TS22, RNA in situ) PMID:14681479
- Fgf10: (TS22, RNA in situ) PMID:14681479
- Fgf13 (fibroblast growth factor 13): (TS22, RNA in situ) PMID:14681479
- Fgf14: (TS22, RNA in situ) PMID:14681479; (TS22, RNA in situ) PMID:17953485
- Fgf18: (TS22, RNA in situ) PMID:14681479
- Fgf7: (TS22, RNA in situ) PMID:7655084; (TS24, RNA in situ) PMID:7655084
- Fgf9: (TS22, RNA in situ) PMID:14681479
- Fgfbp1: (TS24, immunohistochemistry) PMID:11819092; (TS20, immunohistochemistry) PMID:11819092; 1 more
- Fgfr1: (TS22, RNA in situ) PMID:14681479; (TS28, immunohistochemistry) PMID:16989989
- Fgfr2: (TS28, immunohistochemistry) PMID:16989989; (TS22, RNA in situ) PMID:14681479; 1 more
- Fgfr3: (TS22, RNA in situ) PMID:14681479; (TS26, RNA in situ) PMID:9032024; 1 more
- Fgfr4: (TS22, RNA in situ) PMID:14681479
- Fh1: (TS22, RNA in situ) PMID:14681479
- Fhl1: (TS22, RNA in situ) PMID:14681479
- Fjx1: (TS24, RNA in situ) PMID:16145673
- Fkbp3: (TS22, RNA in situ) PMID:14681479
- Fos: (TS27, immunohistochemistry) PMID:1909952
- Fosl2: (TS25, RNA in situ) PMID:7700631; (TS24, immunohistochemistry) PMID:7700631; 3 more
- Foxb2: (TS22, RNA in situ) PMID:14681479
- Foxd1: (TS22, RNA in situ) PMID:14681479
- Foxd2: (TS22, RNA in situ) PMID:14681479
- Foxi2: (TS26, RNA in situ) PMID:16289364; (TS24, RNA in situ) PMID:16289364
- Foxj2: (TS22, RNA in situ) PMID:14681479
- Foxm1: (TS23, immunohistochemistry) PMID:21270518; (TS22, RNA in situ) PMID:14681479
- Foxn1 (forkhead box N1): (TS28, RNA in situ) PMID:10559501
- Foxo1 (forkhead box O1): (TS26, knock-in reporter) PMID:21397048; (TS24, knock-in reporter) PMID:21397048
- Frzb: (TS22, RNA in situ) PMID:14681479
- Fubp3: (TS22, RNA in situ) PMID:14681479
- Fyn: (TS22, RNA in situ) PMID:14681479
- Fzd1: (TS22, RNA in situ) PMID:14681479
- Fzd10: (TS22, RNA in situ) PMID:14681479
- Fzd2: (TS22, RNA in situ) PMID:14681479; (TS22, RNA in situ) PMID:17953485
- Fzd3: (TS22, RNA in situ) PMID:14681479
- Fzd6: (TS22, RNA in situ) PMID:14681479
- Fzd7: (TS22, RNA in situ) PMID:14681479
- Fzd8: (TS22, RNA in situ) PMID:14681479; (TS22, RNA in situ) PMID:17953485
- G3bp1: (TS22, RNA in situ) PMID:14681479
- Gabpa: (TS22, RNA in situ) PMID:14681479
- Gabrb2: (TS22, RNA in situ) PMID:17953485; (TS22, RNA in situ) PMID:14681479
- Gadd45g: (TS22, RNA in situ) PMID:14681479
- Gale (galactose-4-epimerase, UDP): (TS22, RNA in situ) PMID:14681479
- Galk1: (TS22, RNA in situ) PMID:14681479
- Galnt18: (TS22, RNA in situ) PMID:14681479
- Galnt9: (TS22, RNA in situ) PMID:14681479
- Gan: (TS22, RNA in situ) PMID:14681479
- Gapdh: (TS22, RNA in situ) PMID:14681479
- Gart: (TS22, RNA in situ) PMID:14681479
- Gas1: (TS22, RNA in situ) PMID:14681479
- Gas5: (TS22, RNA in situ) PMID:14681479
- Gata2: (TS22, RNA in situ) PMID:14681479
- Gata3: (TS22, RNA in situ) PMID:14681479; (TS22, RNA in situ) PMID:12923059
- Gcat: (TS22, RNA in situ) PMID:14681479
- Gclc: (TS24, RNA in situ) PMID:11933164; (TS22, RNA in situ) PMID:14681479
- Gclm: (TS24, RNA in situ) PMID:11933164
- Gcnt1: (TS22, RNA in situ) PMID:14681479
- Gdi2: (TS22, RNA in situ) PMID:14681479
- Gfap: (TS22, RNA in situ) PMID:14681479
- Ggt6: (TS22, RNA in situ) PMID:14681479
- Ghitm: (TS22, RNA in situ) PMID:14681479
- Ghrh: (TS22, RNA in situ) PMID:14681479
- Gins1: (TS22, RNA in situ) PMID:14681479
- Gja1: (TS20, RNA in situ) PMID:14729836; (TS23, immunohistochemistry) PMID:18946008; 1 more
- Gjb2 (gap junction protein, beta 2): (TS22, RNA in situ) PMID:14681479
- Glce (glucuronyl C5-epimerase): (TS22, RNA in situ) PMID:14681479
- Gli1 (GLI-Kruppel family member GLI1): (TS22, RNA in situ) PMID:22178118; (TS20, RNA in situ) PMID:22178118
- Gli2: (TS20, RNA in situ) PMID:22178118; (TS22, RNA in situ) PMID:22178118
- Gli3: (TS22, RNA in situ) PMID:8387379; (TS22, RNA in situ) PMID:22178118; 1 more
- Glis1: (TS22, RNA in situ) PMID:12042312; (TS21, RNA in situ) PMID:12042312
- Glud1: (TS22, RNA in situ) PMID:14681479
- Gmps: (TS22, RNA in situ) PMID:14681479
- Gnai2: (TS22, RNA in situ) PMID:14681479
- Gnpat (glyceronephosphate O-acyltransferase): (TS22, RNA in situ) PMID:14681479
- Gnpnat1 (glucosamine-phosphate N-acetyltransferase 1): (TS22, RNA in situ) PMID:14681479
- Golga4 (golgin A4): (TS22, RNA in situ) PMID:14681479
- Got1: (TS22, RNA in situ) PMID:14681479
- Got2: (TS22, RNA in situ) PMID:14681479
- Gpam (glycerol-3-phosphate acyltransferase, mitochondrial): (TS22, RNA in situ) PMID:14681479
- Gpd2 (glycerol phosphate dehydrogenase 2, mitochondrial): (TS22, RNA in situ) PMID:14681479
- Gpi1: (TS22, RNA in situ) PMID:14681479; (TS22, RNA in situ) PMID:17626619
- Gpr101: (TS22, RNA in situ) PMID:14681479
- Gpx1: (TS22, RNA in situ) PMID:14681479
- Gpx2: (TS21, RNA in situ) PMID:21323725; (TS26, RNA in situ) PMID:21323725; 4 more
- Gpx3: (TS24, RNA in situ) PMID:21948268; (TS22, immunohistochemistry) PMID:21948268; 10 more
- Gpx6: (TS22, RNA in situ) PMID:14681479
- Gpx8: (TS22, RNA in situ) PMID:14681479
- Grhl2: (TS22, RNA in situ) PMID:14681479
- Grik1: (TS22, RNA in situ) PMID:14681479
- Gsn: (TS22, RNA in situ) PMID:14681479
- Gss: (TS22, RNA in situ) PMID:14681479
- Gsta4: (TS22, RNA in situ) PMID:14681479
- Gstm2: (TS22, RNA in situ) PMID:14681479
- Gstm5: (TS22, RNA in situ) PMID:14681479
- Gsto2: (TS22, RNA in situ) PMID:14681479
- Gstp1: (TS22, RNA in situ) PMID:14681479
- Gsx1: (TS22, RNA in situ) PMID:14681479
- Gtf2ird1: (TS23, knock-in reporter) PMID:17239664; (TS28, knock-in reporter) PMID:17239664; 1 more
- Gtf3c2: (TS22, RNA in situ) PMID:14681479
- Gucy1b1: (TS22, RNA in situ) PMID:14681479
- Guk1: (TS22, RNA in situ) PMID:14681479
- Gys1: (TS22, RNA in situ) PMID:14681479
- H2bc4: (TS22, RNA in situ) PMID:14681479
- Hacd1: (TS23, RNA in situ) PMID:10644438
- Hadha: (TS22, RNA in situ) PMID:14681479
- Hagh: (TS22, RNA in situ) PMID:14681479
- Hap1: (TS22, RNA in situ) PMID:14681479
- Hars1: (TS22, RNA in situ) PMID:14681479
- Has3: (TS22, RNA in situ) PMID:14681479
- Haus6: (TS22, RNA in situ) PMID:14681479
- Helz2: (TS22, RNA in situ) PMID:14681479
- Hes3: (TS22, RNA in situ) PMID:9152013; (TS22, RNA in situ) PMID:14681479; 1 more
- Hes6: (TS22, RNA in situ) PMID:14681479
- Hey1: (TS20, RNA in situ) PMID:10415358
- Hgd: (TS22, RNA in situ) PMID:14681479
- Hip1r: (TS23, immunohistochemistry) PMID:24712472
- Hipk2: (TS22, RNA in situ) PMID:14681479
- Hk1 (hexokinase 1): (TS22, RNA in situ) PMID:14681479
- Hk2: (TS22, RNA in situ) PMID:14681479
- Hlx: (TS22, RNA in situ) PMID:8901056
- Hmcn1: (TS22, immunohistochemistry) PMID:36007682
- Hmga2: (TS22, RNA in situ) PMID:9824208
- Hmgcs1: (TS22, RNA in situ) PMID:14681479
- Hmgn1: (TS22, RNA in situ) PMID:14681479
- Hmox2: (TS22, RNA in situ) PMID:14681479
- Hnrnpdl: (TS22, RNA in situ) PMID:14681479
- Homer1: (TS22, RNA in situ) PMID:14681479
- Hoxa2: (TS22, RNA in situ) PMID:14681479
- Hoxa4: (TS23, RNA in situ) PMID:11091084; (TS21, RNA in situ) PMID:11091084; 3 more
- Hoxc13: (TS23, RNA in situ) PMID:11290294
- Hpgds: (TS22, RNA in situ) PMID:14681479
- Hprt1: (TS22, RNA in situ) PMID:14681479
- Hr: (TS24, RNA in situ) PMID:10536052; (TS26, RNA in situ) PMID:10536052; 1 more
- Hs3st2: (TS22, RNA in situ) PMID:14681479
- Hs6st1: (TS22, RNA in situ) PMID:14681479
- Hsd17b12: (TS22, RNA in situ) PMID:14681479
- Hsd17b4: (TS22, RNA in situ) PMID:14681479
- Hspb7: (TS22, RNA in situ) PMID:14681479
- Hspb8: (TS22, RNA in situ) PMID:14681479
- Htr2a: (TS23, immunohistochemistry) PMID:10978843; (TS25, immunohistochemistry) PMID:10978843
- Htr2b: (TS23, immunohistochemistry) PMID:10978843; (TS25, immunohistochemistry) PMID:10978843
- Hyls1: (TS23, RNA in situ) PMID:15843405
- Iars1: (TS22, RNA in situ) PMID:14681479
- Iars2: (TS22, RNA in situ) PMID:14681479
- Icmt: (TS22, RNA in situ) PMID:14681479
- Ide: (TS22, RNA in situ) PMID:14681479
- Idh1: (TS22, RNA in situ) PMID:14681479
- Idh3a: (TS22, RNA in situ) PMID:14681479; (TS22, RNA in situ) PMID:17626619
- Idh3b: (TS22, RNA in situ) PMID:14681479
- Idh3g (isocitrate dehydrogenase 3 (NAD+), gamma): (TS22, RNA in situ) PMID:14681479
- Idi1: (TS22, RNA in situ) PMID:14681479
- Ifnar1: (TS22, RNA in situ) PMID:14681479
- Ifngr2: (TS22, RNA in situ) PMID:14681479
- Il10rb: (TS22, RNA in situ) PMID:14681479
- Il11ra2: (TS26, RNA in situ) PMID:7813775; (TS23, RNA in situ) PMID:7813775
- Ilf2: (TS21, RNA in situ) PMID:11804788
- Ilf3: (TS21, RNA in situ) PMID:11804788
- Impa1: (TS22, RNA in situ) PMID:14681479
- Impdh2: (TS22, RNA in situ) PMID:14681479
- Inpp5d: (TS22, RNA in situ) PMID:14681479
- Inppl1 (inositol polyphosphate phosphatase-like 1): (TS22, RNA in situ) PMID:14681479
- Ip6k1: (TS22, RNA in situ) PMID:14681479
- Ippk: (TS22, RNA in situ) PMID:14681479
- Irf6: (TS24, RNA in situ) PMID:23239958; (TS21, RNA in situ) PMID:16245336
- Irx1: (TS22, RNA in situ) PMID:14681479; (TS21, RNA in situ) PMID:11520674
- Irx2: (TS21, RNA in situ) PMID:11520674; (TS22, RNA in situ) PMID:14681479
- Irx3: (TS21, RNA in situ) PMID:11520674
- Irx4: (TS21, RNA in situ) PMID:11520674
- Irx5: (TS21, RNA in situ) PMID:11520674
- Itga3: (TS22, RNA in situ) PMID:14681479
- Itpa: (TS22, RNA in situ) PMID:14681479
- Itpk1: (TS22, RNA in situ) PMID:14681479
- Jag1: (TS22, RNA in situ) PMID:9108364
- Jag2: (TS23, RNA in situ) PMID:9315665
- Jarid2: (TS22, RNA in situ) PMID:14681479
- Jund: (TS22, RNA in situ) PMID:14681479
- Kcnj15: (TS25, RNA in situ) PMID:10906485
- Kdm1b: (TS22, RNA in situ) PMID:14681479
- Kdm5b: (TS22, RNA in situ) PMID:14516692; (TS23, RNA in situ) PMID:14516692
- Kif11: (TS22, RNA in situ) PMID:14681479
- Kif15: (TS22, RNA in situ) PMID:14681479
- Kif4: (TS22, RNA in situ) PMID:14681479
- Kif5b: (TS22, RNA in situ) PMID:14681479
- Kifc1: (TS22, RNA in situ) PMID:14681479
- Kifc5b: (TS22, RNA in situ) PMID:14681479
- Kitl: (TS22, RNA in situ) PMID:14681479
- Kmt2d: (TS22, RNA in situ) PMID:14681479
- Kmt5b (lysine methyltransferase 5B): (TS22, RNA in situ) PMID:36897941
- Kpna2: (TS22, RNA in situ) PMID:14681479
- Kpna4: (TS22, RNA in situ) PMID:14681479
- Kremen1: (TS22, RNA in situ) PMID:14681479
- Krt15: (TS27, immunohistochemistry) PMID:21373883
- Krt17: (TS28, RNA in situ) PMID:9786956
- Krt20: (TS24, immunohistochemistry) PMID:22811268; (TS26, immunohistochemistry) PMID:22811268
- Krt33b (keratin 33B): (TS28, RNA in situ) PMID:10559501
- Krt8: (TS24, immunohistochemistry) PMID:22811268; (TS26, immunohistochemistry) PMID:22811268
- Krtap12-1: (TS22, RNA in situ) PMID:14681479
- Kyat1: (TS22, RNA in situ) PMID:14681479
- Lalba: (TS22, RNA in situ) PMID:14681479
- Lamc1: (TS22, RNA in situ) PMID:14681479
- Lancl1: (TS22, RNA in situ) PMID:14681479
- Lap3: (TS22, RNA in situ) PMID:14681479
- Lars1: (TS22, RNA in situ) PMID:14681479
- Lcat: (TS22, RNA in situ) PMID:14681479
- Ldb3: (TS22, RNA in situ) PMID:14681479
- Ldha: (TS22, RNA in situ) PMID:14681479
- Ldhc: (TS22, RNA in situ) PMID:14681479
- Lef1: (TS22, RNA in situ) PMID:14681479; (TS23, immunohistochemistry) PMID:17335794
- Lgr6: (TS23, knock-in reporter) PMID:20223988; (TS22, knock-in reporter) PMID:20223988

Structure: vibrissa follicle
Identifier: EMAPA:26720
Synonyms: sinus hair follicle
Parent terms: is a hair follicle; part of vibrissa
